Organism: Homo sapiens
Source: DisGeNET, all sources
Class: Disease or Syndrome

Score 0.3 or more (3):
- AHR (aryl hydrocarbon receptor)
- CYP1A2 (cytochrome P450 family 1 subfamily A member 2)
- TLX1 (T cell leukemia homeobox 1)

Score below 0.1, mostly text-mined (3):
- NQO1 (NAD(P)H quinone dehydrogenase 1)
- IL17A (interleukin 17A)
- NFE2L2 (NFE2 like bZIP transcription factor 2)

Disease: Splenic Diseases
UMLS: C0037997
